# adenine nucleotide transport

Organism: Rattus norvegicus
Source: Gene Ontology annotations
Aspect: biological process
Evidence codes: IEA electronic annotation; ISO sequence orthology

The directed movement of adenine nucleotides, ATP, ADP, and/or AMP, into, out of or within a cell, or between cells, by means of some agent such as a transporter or pore.

Genes annotated directly (4):
- P2rx7 (purinergic receptor P2X 7): involved in, IEA
- Slc25a5 (solute carrier family 25 member 5): involved in, ISO
- Slc25a23 (solute carrier family 25 member 23): acts upstream of or within, ISO | involved in, IEA; ISO
- Slc25a24 (solute carrier family 25 member 24): involved in, IEA; ISO

Further genes annotated to more specific terms (36):
- Slc25a54 (solute carrier family 25, member 54)
- Ankh (ANKH inorganic pyrophosphate transport regulator)
- Slc25a41 (solute carrier family 25, member 41)
- Calhm1 (calcium homeostasis modulator 1)
- Adcy10 (adenylate cyclase 10)
- Slc25a31 (solute carrier family 25 member 31)
- Slc35b2 (solute carrier family 35 member B2)
- Slc25a17 (solute carrier family 25 member 17)
- Slc25a4 (solute carrier family 25 member 4)
- Panx1 (Pannexin 1)
- Slc25a51 (solute carrier family 25, member 51)
- Shoc2 (SHOC2 leucine-rich repeat scaffold protein)
- Calhm2 (calcium homeostasis modulator family member 2)
- Abcc4 (ATP binding cassette subfamily C member 4)
- Calhm6 (calcium homeostasis modulator family member 6)
- Slc25a5l1 (solute carrier family 25 member 5 like 1)
- Slc25a51l1 (solute carrier family 25, member 51 like 1)
- Lrrc8c (leucine rich repeat containing 8 VRAC subunit C)
- Slc25a47 (solute carrier family 25, member 47)
- Lrrc8a (leucine rich repeat containing 8 VRAC subunit A)
- Slc46a2 (solute carrier family 46, member 2)
- Slc35b1 (solute carrier family 35, member B1)
- Slc25a52 (solute carrier family 25, member 52)
- Abcc6 (ATP binding cassette subfamily C member 6)
- Cd47 (Cd47 molecule)
- Slc25a25 (solute carrier family 25 member 25)
- Abcc5 (ATP binding cassette subfamily C member 5)
- Slc25a42 (solute carrier family 25, member 42)
- Lrrc8e (leucine rich repeat containing 8 VRAC subunit E)
- Lrrc8b (leucine rich repeat containing 8 VRAC subunit B)
- Gja1 (gap junction protein, alpha 1)
- Slc35b3 (solute carrier family 35 member B3)
- Slc17a9 (solute carrier family 17 member 9)
- Slc19a1 (solute carrier family 19 member 1)
- Trpv4 (transient receptor potential cation channel, subfamily V, member 4)
- Calhm3 (calcium homeostasis modulator 3)

Identifier: GO:0051503
Parent terms: is a purine nucleotide transport
Child terms with annotated genes: ADP transport (13); ATP transport (24); NAD transport (6); 3'-phosphoadenosine 5'-phosphosulfate transport (2); cAMP transport (2); AMP transport (2); cyclic-GMP-AMP transmembrane import across plasma membrane (7); 5'-adenylyl sulfate transmembrane transport (2)
